Compound: PD183050
Species: Homo sapiens
Database: Probes & Drugs

Targets (11):
- HDAC1 (histone deacetylase 1): biochemical pActivity 5.96
- HDAC10 (histone deacetylase 10): biochemical pActivity 5.96
- HDAC11 (histone deacetylase 11): biochemical pActivity 5.96
- HDAC2 (histone deacetylase 2): biochemical pActivity 5.96
- HDAC3 (histone deacetylase 3): biochemical pActivity 5.96
- HDAC4 (histone deacetylase 4): biochemical pActivity 5.96
- HDAC5 (histone deacetylase 5): biochemical pActivity 5.96
- HDAC6 (histone deacetylase 6): biochemical pActivity 5.96
- HDAC7 (histone deacetylase 7): biochemical pActivity 5.96
- HDAC8 (histone deacetylase 8): biochemical pActivity 5.96
- HDAC9 (histone deacetylase 9): biochemical pActivity 5.96
